# V1R.a

Organism: Caenorhabditis elegans
Source: Alliance of Genome Resources curated wild-type expression

Anterior daughter cell of V1R, fuses into postembryonic large hypodermal syncytium hyp7.

Genes expressed here (1):
- elt-1 (GATA-type domain-containing protein;Transcription factor elt-1): (L2 larva Ce, RNA in situ) PMID:29108019

Identifier: WBbt:0004614
Parent terms: is a hyp7 precursor cell
